GO term: dicarboxylic acid transmembrane transporter activity
Species: Rattus norvegicus
Database: Gene Ontology annotations
Description: Enables the transfer of dicarboxylic acids from one side of a membrane to the other. A dicarboxylic acid is an organic acid with two COOH groups.
Identifier: GO:0005310
Parent terms: is a carboxylic acid transmembrane transporter activity
Child terms with annotated genes: 3-sulfino-L-alanine: proton, glutamate antiporter activity (2); glutamate-gated receptor activity (18); L-glutamate transmembrane transporter activity (16); folic acid transmembrane transporter activity (2); bilirubin transmembrane transporter activity (1); alpha-ketoglutarate transmembrane transporter activity (6); methotrexate transmembrane transporter activity (2); C4-dicarboxylate transmembrane transporter activity (16); sodium:dicarboxylate symporter activity (8); oxalate transmembrane transporter activity (10)
Aspect: molecular function
Evidence codes: IDA direct assay; IEA electronic annotation; ISO sequence orthology

Genes annotated directly (3):
- Slc25a10 (solute carrier family 25 member 10): enables, ISO
- Slc13a3 (solute carrier family 13 member 3): enables, IDA PMID:10207168; ISO
- Slc1a5 (solute carrier family 1 member 5): enables, IEA

Further genes annotated to more specific terms (55):
Slc25a21, Slc7a11, Gria4, Grin2b, Grik5, Slc25a1, Grik1, Slc26a9, Slc17a7, Grin3b, Grin2d, Slc16a1, Slc25a18, Slc26a1, Slc13a5, Slc25a13, Slc13a2, Grik4, Slc17a8, Slc17a6, Slc1a4, Slc26a6, Slc26a5, Grin2a, Slc1a2,
Grik3, Slc19a1, Slc46a1, Gria3, Grin1, Grin3a, Grid1, Grid2, Slc26a3, Slc25a11, Ucp2, Slc1a6, Gria1, Slc25a12, Slc38a6, Slc1a1, Slc25a22, Grik2, Slc26a4, Slc26a10, Slc22a6, Abcc2, Slc1a7, Slc22a7, Grin2c,
Slc26a8, Gria2, Slc1a3, Slc26a2, Slc26a7
